GO term: spliceosomal snRNP assembly
Species: Schizosaccharomyces pombe
Database: Gene Ontology annotations
Description: The aggregation, arrangement and bonding together of one or more snRNA and multiple protein components to form a ribonucleoprotein complex that is involved in formation of the spliceosome.
Identifier: GO:0000387
Parent terms: is a protein-RNA complex assembly; part of mRNA splicing, via spliceosome
Child terms with annotated genes: spliceosomal tri-snRNP complex assembly (6)
Aspect: biological process
Evidence codes: IBA biological aspect of ancestor; IEA electronic annotation; IMP mutant phenotype; ISO sequence orthology; ISS sequence or structural similarity; NAS non-traceable author statement

Genes annotated directly (11):
- cwf2 (active spliceosome conformation promoter Cwf2): involved in, ISS
- smd3 (Sm snRNP core protein Smd3): involved in, IEA; IBA
- mug174 (coilin Mug174): involved in, IMP PMID:38828770
- smd1 (Sm snRNP core protein Smd1): involved in, IEA; IBA
- gem6 (SMN complex subunit Gem6): involved in, IMP PMID:33754639; NAS PMID:33754639
- yip11 (SMN complex subunit Yip11/Gem2): involved in, NAS PMID:33754639; IEA; IBA
- smn1 (SMN complex subunit Smn1/Gem1): involved in, NAS PMID:33754639; ISO
- gem8 (protein gem8): involved in, IMP PMID:33754639; NAS PMID:33754639; IBA
- yip12 (SMN complex subunit Yip12/Gem2): involved in, IEA; IBA
- usp103 (U1 snRNP-associated protein Usp103): involved in, IEA
- gem7 (protein Gem7): involved in, IMP PMID:33754639; NAS PMID:33754639; IBA

Genes annotated directly: involved in, IBA (4):
lsm4, saf5, smd2, sme1

Complexes and other annotated entities (1):
- Survival motor neuron complex: involved in, NAS PMID:33754639

Further genes annotated to more specific terms (6):
- cwf10 (GTPase Cwf10)
- lin1 (U5 snRNP complex subunit LIN1)
- prp1 (U4/U6-U5 snRNP complex subunit Prp1)
- prp24 (RNA-binding protein Prp24)
- prp31 (U4/U6-U5 snRNP complex subunit Prp31)
- spf30 (splicing factor Spf30)
